Organism: Homo sapiens
Source: Probes & Drugs

Targets (6):
- CYP2C9 (cytochrome P450 family 2 subfamily C member 9): biochemical pActivity 4.39
- KCNH2 (potassium voltage-gated channel subfamily H member 2): cellular pActivity 4.18
- PDE4A (phosphodiesterase 4A): inhibitor; biochemical pActivity 8.22; cellular pActivity 8.17
- PDE4B (phosphodiesterase 4B): inhibitor; biochemical pActivity 7.5; drug target
- PDE4C (phosphodiesterase 4C): inhibitor; biochemical pActivity 7.5; drug target
- PDE4D (phosphodiesterase 4D): inhibitor; biochemical pActivity 8.29

Compound: MK-0873
